Organism: Mus musculus
Source: miEAA, GO Annotations indirect mature

microRNAs (1):
- mmu-miR-7b-5p

microRNA set: positive regulation of relaxation of cardiac muscle (GO:1901899)
